Organism: Homo sapiens
Source: MSigDB 2026.2.Hs, GO biological process

Members (5):
SNX12 SGSM2 GCC2 RAB7B SNX3

Set: GOBP_LATE_ENDOSOME_TO_GOLGI_TRANSPORT
late endosome to Golgi transport
Exact source: GO:0034499
